# PMC3870072 F3

Organism: Homo sapiens
Source: Enrichr library PFOCR Pathways 2023
Set type: genes read from a pathway figure of a published paper
Resource: https://pfocr.wikipathways.org/

Genes (9):
CA1, CAT, CDC42, GRB2, HRAS, MEF2C, NR1I3, OTP, SHE

Study: PMC3870072
